HSD17B11 (Homo sapiens): relations recorded in curated interaction databases

HSD17B11 interacts with AAAS (BioGRID) [PMID 34079125]; ABCD3 (BioGRID) [PMID 34079125]; ABHD12 (BioGRID) [PMID 34079125]; ACBD3 (BioGRID) [PMID 34079125]; ACBD5 (BioGRID) [PMID 34079125]; ACSL3 (BioGRID) [PMID 34079125]; ADAM17 (BioGRID) [PMID 34079125]; ADCY9 (BioGRID) [PMID 34079125]; ADIPOQ (IntAct/BioGRID) [PMID 32296183]; AFG3L2 (BioGRID) [PMID 34079125]; AGPAT1 (BioGRID) [PMID 34079125]; AGPAT3 (IntAct/BioGRID) [PMID 32296183]; AGPAT4 (IntAct/BioGRID) [PMID 32296183]; AIFM2 (BioGRID) [PMID 34079125]; ALDH3A2 (BioGRID) [PMID 34079125]; ANKLE2 (BioGRID) [PMID 34079125]; ANKRD46 (IntAct/BioGRID) [PMID 32296183]; ANO10 (BioGRID) [PMID 34079125]; ANO6 (BioGRID) [PMID 34079125]; ARF1 (BioGRID) [PMID 34079125]; ARF5 (BioGRID) [PMID 34079125]; ARFGAP3 (BioGRID) [PMID 34079125]; ARHGAP1 (BioGRID) [PMID 34079125]; ARL6IP5 (BioGRID) [PMID 34079125]; ATF6 (BioGRID) [PMID 34079125].
HSD17B11 interacts with ATL1 (BioGRID) [PMID 34079125]; ATL2 (BioGRID) [PMID 34079125]; ATP13A1 (BioGRID) [PMID 34079125]; ATP1A1 (BioGRID) [PMID 34079125]; ATP2A2 (BioGRID) [PMID 34079125]; ATP2B1 (BioGRID) [PMID 34079125]; ATP5MG (BioGRID) [PMID 24981860]; ATP6AP2 (BioGRID) [PMID 34079125]; ATXN3 (BioGRID) [PMID 29111377]; AUP1 (BioGRID) [PMID 34079125]; BCAP31 (BioGRID) [PMID 34079125]; BET1 (BioGRID) [PMID 34079125]; BNIP1 (IntAct/BioGRID) [PMID 32296183]; BRF2 (IntAct) [PMID 17353931]; BRI3BP (BioGRID) [PMID 34079125]; BTN3A3 (BioGRID) [PMID 34079125]; C18orf32 (BioGRID) [PMID 34079125]; C2CD2L (BioGRID) [PMID 34079125]; C4orf3 (BioGRID) [PMID 33961781]; C6orf47 (BioGRID) [PMID 34079125]; CA9 (BioGRID) [PMID 28692057]; CAMLG (BioGRID) [PMID 34079125]; CANT1 (BioGRID) [PMID 34079125]; CANX (BioGRID) [PMID 34079125]; CCDC47 (BioGRID) [PMID 34079125].
HSD17B11 interacts with CCNB2 (BioGRID) [PMID 34079125]; CCNF (BioGRID) [PMID 36114006]; CCPG1 (BioGRID) [PMID 34079125]; CD81 (IntAct) [PMID 32900848]; CDK5RAP3 (BioGRID) [PMID 34079125]; CDKAL1 (BioGRID) [PMID 34079125]; CERS2 (BioGRID) [PMID 34079125]; CHMP7 (BioGRID) [PMID 34079125]; CISD2 (BioGRID) [PMID 34079125]; CKAP4 (BioGRID) [PMID 34079125]; CLCC1 (BioGRID) [PMID 34079125]; CLCN7 (BioGRID) [PMID 34079125]; CLGN (BioGRID) [PMID 34079125]; CLMN (BioGRID) [PMID 34079125]; CLPTM1 (BioGRID) [PMID 34079125]; CMTM3 (IntAct/BioGRID) [PMID 32296183]; COPA (BioGRID) [PMID 35271311]; COPB2 (BioGRID) [PMID 35271311]; COPE (BioGRID) [PMID 33961781, 35271311]; CPD (BioGRID) [PMID 34079125]; CSGALNACT2 (IntAct/BioGRID) [PMID 32296183]; CYB5A (BioGRID) [PMID 34079125]; CYB5B (BioGRID) [PMID 34079125]; CYB5R3 (BioGRID) [PMID 34079125]; CYBC1 (IntAct/BioGRID) [PMID 32296183].
HSD17B11 interacts with CYP51A1 (BioGRID) [PMID 34079125]; DDHD2 (BioGRID) [PMID 34079125]; DDRGK1 (BioGRID) [PMID 32807901, 34079125]; DEPDC1B (BioGRID) [PMID 34079125]; DGAT2L6 (IntAct/BioGRID) [PMID 32296183]; DGKE (BioGRID) [PMID 34079125]; DHCR24 (BioGRID) [PMID 34079125]; DHCR7 (BioGRID) [PMID 34079125]; DHRS13 (BioGRID) [PMID 34079125]; DHRS7 (BioGRID) [PMID 34079125]; DHRSX (IntAct/BioGRID) [PMID 32296183]; DIABLO (BioGRID) [PMID 35941108]; DNAJC1 (BioGRID) [PMID 34079125]; DNAJC16 (BioGRID) [PMID 34079125]; DOLPP1 (BioGRID) [PMID 34079125]; DSC2 (BioGRID) [PMID 34079125]; DSG2 (BioGRID) [PMID 34079125]; EBP (BioGRID) [PMID 34079125]; EHHADH (IntAct/BioGRID) [PMID 32296183]; EI24 (BioGRID) [PMID 34079125]; EIF2AK3 (BioGRID) [PMID 34079125]; ELAVL1 (BioGRID) [PMID 19322201]; ELOVL2 (BioGRID) [PMID 34079125]; EMC8 (BioGRID) [PMID 34079125]; EMD (BioGRID) [PMID 34079125].
HSD17B11 interacts with ERG28 (IntAct/BioGRID) [PMID 32296183]; ESYT1 (BioGRID) [PMID 34079125]; ESYT2 (BioGRID) [PMID 34079125]; FADS2 (BioGRID) [PMID 34079125]; FAF2 (BioGRID) [PMID 34079125]; FAM114A2 (BioGRID) [PMID 34079125]; FAM177A1 (BioGRID) [PMID 34079125]; FAM241B (IntAct/BioGRID) [PMID 32296183]; FBXO6 (BioGRID) [PMID 22268729]; FHIP2B (IntAct) [PMID 34882091]; FKBP8 (BioGRID) [PMID 34079125]; FNDC3A (BioGRID) [PMID 34079125]; GBA2 (BioGRID) [PMID 34079125]; GGT7 (BioGRID) [PMID 34079125]; GIMAP1 (IntAct/BioGRID) [PMID 32296183]; GJA1 (BioGRID) [PMID 34079125]; GOLGA3 (BioGRID) [PMID 34079125]; GOLGA5 (BioGRID) [PMID 34079125]; GOLGB1 (BioGRID) [PMID 34079125]; GOLT1A (IntAct/BioGRID) [PMID 32296183]; GORASP2 (BioGRID) [PMID 34079125]; GOSR2 (BioGRID) [PMID 34079125]; GPAT3 (BioGRID) [PMID 34079125]; GPAT4 (BioGRID) [PMID 34079125]; GPR182 (BioGRID) [PMID 33961781].
HSD17B11 interacts with GPR89A (BioGRID) [PMID 34079125]; GPR89B (BioGRID) [PMID 34079125]; GRAMD1A (BioGRID) [PMID 34079125]; GRAMD1B (BioGRID) [PMID 34079125]; GRAMD4 (BioGRID) [PMID 34079125]; GSTK1 (IntAct) [PMID 17353931]; HACD3 (BioGRID) [PMID 34079125]; HDAC11 (BioGRID) [PMID 33961781]; HLA-A (BioGRID) [PMID 34079125]; HLA-C (BioGRID) [PMID 34079125]; HM13 (BioGRID) [PMID 34079125]; HMOX2 (BioGRID) [PMID 34079125]; HSCB (IntAct/BioGRID) [PMID 28380382]; HSD17B12 (BioGRID) [PMID 34079125]; HSPA1A (BioGRID) [PMID 32687490]; HSPA1B (BioGRID) [PMID 32687490]; HSPA7 (BioGRID) [PMID 32687490]; HTATIP2 (IntAct/BioGRID) [PMID 32296183]; IARS2 (BioGRID) [PMID 34079125]; IGF2R (BioGRID) [PMID 34079125]; IL13RA2 (IntAct/BioGRID) [PMID 28514442, 33961781]; INF2 (BioGRID) [PMID 34079125]; ITGB1 (BioGRID) [PMID 34079125]; ITPR1 (BioGRID) [PMID 34079125]; ITPR2 (BioGRID) [PMID 34079125].
HSD17B11 interacts with ITPR3 (BioGRID) [PMID 34079125]; JAG2 (BioGRID) [PMID 34079125]; JPH1 (BioGRID) [PMID 34079125]; JUN (IntAct) [PMID 25609649]; KIF16B (BioGRID) [PMID 34079125]; KTN1 (BioGRID) [PMID 34079125]; LBR (BioGRID) [PMID 34079125]; LDAF1 (BioGRID) [PMID 34079125]; LEMD3 (BioGRID) [PMID 34079125]; LIFR (BioGRID) [PMID 34079125]; LMAN1 (BioGRID) [PMID 34079125]; LMF2 (BioGRID) [PMID 34079125]; LMNA (BioGRID) [PMID 34079125]; LMNB1 (BioGRID) [PMID 34079125]; LMNB2 (BioGRID) [PMID 34079125]; LNPEP (IntAct/BioGRID) [PMID 32296183, 34079125]; LNPK (BioGRID) [PMID 34079125]; LPCAT1 (BioGRID) [PMID 34079125]; LRCH4 (IntAct/BioGRID) [PMID 32296183]; LRIG2 (BioGRID) [PMID 34079125]; LRIG3 (BioGRID) [PMID 34079125]; LRRC59 (BioGRID) [PMID 34079125]; LRRK2 (IntAct) [PMID 31046837]; LSG1 (BioGRID) [PMID 34079125]; LYSMD3 (BioGRID) [PMID 34079125].
HSD17B11 interacts with MACO1 (BioGRID) [PMID 34079125]; MAGEA8 (BioGRID) [PMID 33961781]; MBOAT2 (BioGRID) [PMID 34079125]; MBOAT7 (BioGRID) [PMID 34079125]; METTL14 (BioGRID) [PMID 36597993]; MIA3 (BioGRID) [PMID 34079125]; MIB1 (BioGRID) [PMID 34079125]; MMGT1 (BioGRID) [PMID 34079125]; MS4A1 (IntAct/BioGRID) [PMID 32296183]; MTDH (BioGRID) [PMID 34079125]; MXRA7 (BioGRID) [PMID 34079125]; NBAS (BioGRID) [PMID 34079125]; NDC1 (BioGRID) [PMID 34079125]; NEU1 (IntAct/BioGRID) [PMID 32296183]; NHLRC2 (BioGRID) [PMID 31594818]; NOTCH2 (BioGRID) [PMID 34079125]; NSDHL (BioGRID) [PMID 34079125]; NTRK1 (BioGRID) [PMID 25921289]; NUP155 (BioGRID) [PMID 34079125]; NUP160 (BioGRID) [PMID 34079125]; NUP35 (BioGRID) [PMID 34079125]; NUP42 (BioGRID) [PMID 34079125]; NUP98 (BioGRID) [PMID 34079125]; OCIAD1 (BioGRID) [PMID 34079125]; ORMDL1 (IntAct/BioGRID) [PMID 32296183].
HSD17B11 interacts with OSBPL2 (BioGRID) [PMID 34079125]; OSBPL8 (BioGRID) [PMID 34079125]; OTULINL (IntAct/BioGRID) [PMID 32296183]; PBXIP1 (BioGRID) [PMID 34079125]; PDCL (BioGRID) [PMID 34079125]; PDE3B (BioGRID) [PMID 34079125]; PDZD8 (BioGRID) [PMID 34079125]; PEX19 (IntAct/BioGRID) [PMID 26186194, 28514442, 33961781]; PGRMC1 (BioGRID) [PMID 34079125]; PGRMC2 (BioGRID) [PMID 34079125]; PGS1 (BioGRID) [PMID 34079125]; PHB1 (BioGRID) [PMID 27025967]; PIGU (BioGRID) [PMID 34079125]; PKMYT1 (BioGRID) [PMID 34079125]; PLD3 (BioGRID) [PMID 34079125]; PLEKHA4 (BioGRID) [PMID 31091453]; PLP2 (IntAct/BioGRID) [PMID 32296183]; PLXNB2 (BioGRID) [PMID 34079125]; POM121C (BioGRID) [PMID 34079125]; POR (BioGRID) [PMID 34079125]; PPP1R15B (BioGRID) [PMID 34079125]; PRAF2 (IntAct/BioGRID) [PMID 32296183]; PREB (BioGRID) [PMID 34079125]; PRKN (BioGRID) [PMID 35256949]; PTDSS1 (BioGRID) [PMID 34079125].
HSD17B11 interacts with PTP4A3 (IntAct) [PMID 17353931]; PTPN1 (BioGRID) [PMID 34079125]; PTPN2 (BioGRID) [PMID 34079125]; PTPN9 (IntAct/BioGRID) [PMID 32296183]; RAB11A (BioGRID) [PMID 34079125]; RAB23 (BioGRID) [PMID 34079125]; RAB3GAP1 (BioGRID) [PMID 34079125]; RAB3GAP2 (BioGRID) [PMID 34079125]; RAB7A (BioGRID) [PMID 34079125]; RABL3 (BioGRID) [PMID 34079125]; RASGRP3 (IntAct/BioGRID) [PMID 32296183]; REEP2 (BioGRID) [PMID 34079125]; REEP4 (BioGRID) [PMID 34079125]; REEP5 (BioGRID) [PMID 34079125]; RETREG1 (BioGRID) [PMID 34079125]; RHBDD2 (BioGRID) [PMID 34079125]; RINT1 (BioGRID) [PMID 34079125]; RMDN2 (IntAct/BioGRID) [PMID 32296183]; RNF4 (BioGRID) [PMID 29180619]; RPN1 (BioGRID) [PMID 34079125]; RPS27A (BioGRID) [PMID 34079125]; RRBP1 (BioGRID) [PMID 34079125]; RTN1 (BioGRID) [PMID 34079125]; RTN3 (BioGRID) [PMID 34079125]; RTN4 (BioGRID) [PMID 34079125].
HSD17B11 interacts with RTP2 (IntAct/BioGRID) [PMID 32296183]; RUSF1 (BioGRID) [PMID 34079125]; SACM1L (BioGRID) [PMID 35271311]; SAR1B (BioGRID) [PMID 34079125]; SCAMP1 (BioGRID) [PMID 34079125]; SCD (BioGRID) [PMID 34079125]; SCD5 (BioGRID) [PMID 34079125]; SCFD1 (BioGRID) [PMID 34079125]; SEC16A (BioGRID) [PMID 34079125]; SEC22A (IntAct/BioGRID) [PMID 32296183]; SEC22B (IntAct/BioGRID) [PMID 32296183, 34079125]; SEC62 (BioGRID) [PMID 34079125]; SEC63 (BioGRID) [PMID 34079125]; SENP2 (BioGRID) [PMID 34079125]; SERPINE1 (IntAct/BioGRID) [PMID 32296183]; SFRP4 (IntAct/BioGRID) [PMID 32296183]; SFT2D2 (IntAct/BioGRID) [PMID 32296183]; SFXN3 (IntAct/BioGRID) [PMID 32296183]; SH2D3C (IntAct/BioGRID) [PMID 31980649]; SIGMAR1 (BioGRID) [PMID 24981860]; SIRT2 (BioGRID) [PMID 34079125]; SLC12A2 (BioGRID) [PMID 34079125]; SLC22A18 (IntAct/BioGRID) [PMID 32296183]; SLC25A46 (IntAct/BioGRID) [PMID 32296183]; SLC27A2 (BioGRID) [PMID 34079125].
HSD17B11 interacts with SLC27A4 (BioGRID) [PMID 34079125]; SLC30A6 (BioGRID) [PMID 34079125]; SLC30A8 (IntAct/BioGRID) [PMID 32296183]; SLC30A9 (BioGRID) [PMID 34079125]; SLC33A1 (BioGRID) [PMID 34079125]; SLC38A2 (BioGRID) [PMID 34079125]; SLC39A14 (BioGRID) [PMID 34079125]; SLC3A2 (BioGRID) [PMID 34079125]; SLC4A2 (BioGRID) [PMID 34079125]; SLC4A7 (BioGRID) [PMID 34079125]; SLC6A15 (BioGRID) [PMID 34079125]; SLC6A8 (BioGRID) [PMID 34079125]; SLC9A1 (BioGRID) [PMID 34079125]; SMCR8 (BioGRID) [PMID 34079125]; SMIM12 (BioGRID) [PMID 34079125]; SMPD2 (BioGRID) [PMID 34079125]; SMPD4 (BioGRID) [PMID 34079125]; SNAP29 (BioGRID) [PMID 34079125]; SNAP47 (BioGRID) [PMID 34079125]; SNX19 (BioGRID) [PMID 34079125]; SNX6 (BioGRID) [PMID 34079125]; SOAT1 (BioGRID) [PMID 34079125]; SPCS2 (BioGRID) [PMID 34079125]; SPRTN (BioGRID) [PMID 33567341]; SPTLC1 (BioGRID) [PMID 24981860].
HSD17B11 interacts with SRPRA (BioGRID) [PMID 34079125]; SRPRB (BioGRID) [PMID 34079125]; SSR1 (BioGRID) [PMID 34079125]; STBD1 (BioGRID) [PMID 34079125]; STIM1 (BioGRID) [PMID 34079125]; STIM2 (BioGRID) [PMID 34079125]; STING1 (BioGRID) [PMID 34079125]; STRIT1 (IntAct) [PMID 32296183]; STT3B (BioGRID) [PMID 34079125]; STX18 (BioGRID) [PMID 34079125]; STX5 (IntAct/BioGRID) [PMID 32296183, 34079125]; STX7 (IntAct/BioGRID) [PMID 32296183]; STX8 (BioGRID) [PMID 34079125]; SUCO (BioGRID) [PMID 34079125]; SUN1 (BioGRID) [PMID 34079125]; SYAP1 (BioGRID) [PMID 34079125]; SYNE1 (BioGRID) [PMID 34079125]; SYNE2 (BioGRID) [PMID 34079125]; SYNE3 (BioGRID) [PMID 34079125]; SYS1 (IntAct/BioGRID) [PMID 32296183]; TACC1 (BioGRID) [PMID 34079125]; TACC2 (BioGRID) [PMID 34079125]; TEX2 (BioGRID) [PMID 34079125]; TEX264 (BioGRID) [PMID 34079125]; TIPARP (BioGRID) [PMID 35439318].
HSD17B11 interacts with TMCO1 (BioGRID) [PMID 34079125]; TMEM109 (BioGRID) [PMID 34079125]; TMEM120B (IntAct/BioGRID) [PMID 32296183]; TMEM128 (IntAct/BioGRID) [PMID 32296183]; TMEM131 (BioGRID) [PMID 34079125]; TMEM131L (BioGRID) [PMID 34079125]; TMEM14B (IntAct/BioGRID) [PMID 32296183]; TMEM167B (IntAct/BioGRID) [PMID 32296183]; TMEM199 (BioGRID) [PMID 34079125]; TMEM203 (IntAct/BioGRID) [PMID 32296183]; TMEM209 (BioGRID) [PMID 34079125]; TMEM214 (BioGRID) [PMID 34079125]; TMEM242 (IntAct/BioGRID) [PMID 32296183]; TMEM38B (BioGRID) [PMID 34079125]; TMEM42 (IntAct/BioGRID) [PMID 32296183]; TMEM60 (IntAct) [PMID 32296183]; TMEM65 (IntAct/BioGRID) [PMID 32296183]; TMEM67 (BioGRID) [PMID 34079125]; TMEM9 (BioGRID) [PMID 34079125]; TMPO (BioGRID) [PMID 28902428, 34079125]; TMX1 (BioGRID) [PMID 34079125]; TMX2 (IntAct/BioGRID) [PMID 32296183]; TMX3 (BioGRID) [PMID 34079125]; TMX4 (BioGRID) [PMID 34079125]; TOR1AIP1 (BioGRID) [PMID 34079125].
HSD17B11 interacts with TOR1AIP2 (BioGRID) [PMID 34079125]; TP53I11 (BioGRID) [PMID 34079125]; TPRG1 (IntAct/BioGRID) [PMID 32296183]; TRIM13 (BioGRID) [PMID 34079125]; TRIM67 (BioGRID) [PMID 36215168]; TRPM7 (BioGRID) [PMID 34079125]; TTPA (IntAct/BioGRID) [PMID 32296183]; TUBA8 (BioGRID) [PMID 32296183]; TUBGCP4 (IntAct/BioGRID) [PMID 24981860]; TVP23B (IntAct/BioGRID) [PMID 32296183]; TYW1 (BioGRID) [PMID 34079125]; UBA52 (BioGRID) [PMID 34079125]; UBB (BioGRID) [PMID 34079125]; UBC (BioGRID) [PMID 28190767, 34079125]; UBE2J1 (BioGRID) [PMID 34079125]; UBIAD1 (BioGRID) [PMID 34079125]; UBXN4 (BioGRID) [PMID 34079125]; UBXN8 (BioGRID) [PMID 34079125]; UFL1 (BioGRID) [PMID 34079125]; UNC50 (IntAct/BioGRID) [PMID 32296183]; USE1 (BioGRID) [PMID 34079125]; USP20 (BioGRID) [PMID 34079125]; USP33 (BioGRID) [PMID 34079125]; VAMP2 (BioGRID) [PMID 34079125]; VAMP3 (BioGRID) [PMID 34079125].
HSD17B11 interacts with VANGL1 (BioGRID) [PMID 34079125]; VANGL2 (BioGRID) [PMID 34079125]; VAPA (IntAct/BioGRID) [PMID 32296183, 34079125]; VAPB (BioGRID) [PMID 34079125]; VEZT (BioGRID) [PMID 32296183, 34079125]; VMP1 (BioGRID) [PMID 34079125]; VPS13A (BioGRID) [PMID 34079125]; VRK2 (BioGRID) [PMID 34079125]; WDR41 (BioGRID) [PMID 34079125]; WFS1 (BioGRID) [PMID 34079125]; WWOX (BioGRID) [PMID 34079125]; YIF1A (IntAct/BioGRID) [PMID 32296183, 34079125]; YIPF6 (IntAct/BioGRID) [PMID 32296183]; YKT6 (BioGRID) [PMID 34079125]; ZC3HAV1 (BioGRID) [PMID 34079125]; ZDHHC24 (IntAct) [PMID 32296183]; ZMPSTE24 (BioGRID) [PMID 34079125]; ZRANB1 (BioGRID) [PMID 35944360]; ZW10 (BioGRID) [PMID 34079125].